fascia adherens
Homo sapiens, Harmonizome dataset COMPARTMENTS Text-mining Protein Localization Evidence Scores

A cell-cell adherens junction that contains the transmembrane protein N-cadherin, which interacts with identical molecules from neighboring cells to form a tight mechanical intercellular link; forms a large portion of the intercalated disc, the structure at which myofibrils terminate in cardiomyocytes. (Gene Ontology, GO_0005916)

Set type: cellular component
Association: protein-cellular component associations from automated text-mining of biomedical literature
Measurement: association by text-mining

Genes (19):
- GJA1 (gap junction protein alpha 1)
- VCL (vinculin)
- YOD1 (YOD1 deubiquitinase)
- DSG2 (desmoglein 2)
- CTNNA3 (catenin alpha 3)
- CLMP (CXADR like cell adhesion molecule)
- DSP (desmoplakin)
- SETD7 (SET domain containing 7, histone lysine methyltransferase)
- CDH2 (cadherin 2)
- PKP2 (plakophilin 2)
- DSC2 (desmocollin 2)
- MIR21 (microRNA 21)
- SRRM1 (serine and arginine repetitive matrix 1)
- GUK1 (guanylate kinase 1)
- TJP2 (tight junction protein 2)
- ATP2A1 (ATPase sarcoplasmic/endoplasmic reticulum Ca2+ transporting 1)
- S100B (S100 calcium binding protein B)
- GLB1 (galactosidase beta 1)
- JUP (junction plakoglobin)
